# abnormal olfactory cortex morphology

Organism: Mus musculus
Source: Mouse Genome Informatics, Mammalian Phenotype annotations of single-gene genotypes

any structural anomaly of cortex area which receives its major afferents from the olfactory bulb, and is primarily responsible for the identification of odors

Genes whose perturbation gives this phenotype (6):
- Nr2e1 (nuclear receptor subfamily 2, group E, member 1): Nr2e1<tm1Gsc>/Nr2e1<tm1Gsc> PMID:9394001
- Reln (reelin): Reln<rl>/Reln<rl> PMID:4644329
- Gm2a (GM2 ganglioside activator protein): Gm2a<tm1Rlp>/Gm2a<tm1Rlp> PMID:9223328
- Atp1a2 (ATPase, Na+/K+ transporting, alpha 2 polypeptide): Atp1a2<tm1Kwk>/Atp1a2<tm1Kwk> PMID:12805306
- Sox1 (SRY (sex determining region Y)-box 1): Sox1<tm1Vep>/Sox1<tm2Vep> PMID:15882093
- Tbr1 (T-box brain transcription factor 1): Tbr1<tm1Jlr>/Tbr1<tm1Jlr> PMID:9883721

Further genes annotated to more specific terms (9):
- Agtr2 (angiotensin II receptor, type 2)
- Crtac1 (cartilage acidic protein 1)
- Gli3 (GLI-Kruppel family member GLI3)
- Map3k12 (mitogen-activated protein kinase kinase kinase 12)
- Pou3f1 (POU domain, class 3, transcription factor 1)
- Robo1 (roundabout guidance receptor 1)
- Robo2 (roundabout guidance receptor 2)
- Sema7a (sema domain, immunoglobulin domain (Ig), and GPI membrane anchor, (semaphorin) 7A)
- Zfp503 (zinc finger protein 503)

Identifier: MP:0005267
Parent terms: is a abnormal olfactory lobe morphology
Child terms with annotated genes: abnormal olfactory tract morphology (8); abnormal olfactory tubercle morphology (1); abnormal piriform cortex morphology (1)
